GO term: very-low-density lipoprotein particle receptor binding
Species: Xenopus tropicalis
Database: Gene Ontology annotations
Description: Binding to a very-low-density lipoprotein receptor.
Identifier: GO:0070326
Synonyms: very-low-density lipoprotein receptor binding; VLDL receptor binding; VLDLR binding
Parent terms: is a lipoprotein particle receptor binding
Aspect: molecular function
Evidence codes: IBA biological aspect of ancestor

Genes annotated directly (1):
- lrpap1 (LDL receptor related protein associated protein 1): enables, IBA
